Drug targets in DrugBank (Homo sapiens), drug, status and target genes

Methsuximide (approved): CACNA1G
Paramethadione (approved): CACNA1G, CACNA1I
Penfluridol (experimental): CACNA1G
Trimethadione (approved): CACNA1G
ABT-639 (status not stated): CACNA1H
Barnidipine (experimental): CACNA1H, CACNA1G, CACNA1C
Flunarizine (approved): CACNA1H, CALM1, CACNA1G, CACNA1I, CACNA1A, HRH1
Manidipine (approved): CACNA1H, CACNA1G, CACNA1I, CACNA1D, CACNA1C
Nilvadipine (approved): CACNA1H, CACNA1G, CACNB2, CACNA1I, CACNA2D1, CACNA2D3, CACNA1D, CACNA1C, CACNA1S
Sodium bicarbonate (approved): CACNA1H, KCND3
Ulixacaltamide (status not stated): CACNA1H
Pinaverium (approved): CACNA1S
Atagabalin (status not stated): CACNA2D1
Imagabalin (status not stated): CACNA2D1
Mirogabalin (status not stated): CACNA2D1
Pregabalin (approved): CACNA2D1
Z-160 (status not stated): CACNA2D1
Gabapentin (approved): CACNA2D2, GABBR2, GABBR1, CACNA2D1, KCNQ5, KCNQ3, ADORA1
Isradipine (approved): CACNA2D2, CACNA1H, CACNB2, CACNA2D1, CACNA1D, CACNA1C, CACNA1S
Azelnidipine (status not stated): CACNB1
Nisoldipine (approved): CACNB2, CACNA2D1, CACNA1D, CACNA1C, CACNA1S
Mibefradil (withdrawn): CACNB4, CACNA1F, CACNA1H, CACNA1G, CACNB2, CACNA1I, CACNA1D, CACNA1C, CACNB1, CACNA1S, CACNB3
Nimodipine (approved): CACNB4, CACNA1F, NR3C2, AHR, CACNB2, CACNA1D, CACNA1C, CACNB1, CACNA1S, CACNB3
Diltiazem (approved): CACNG1, CACNA2D1, CACNA1C
Efonidipine (experimental): CACNG1, CACNA1H, CACNA1G, CACNA1I, CACNA1C
Lercanidipine (approved): CACNG1, CACNA2D1
Sparfosic acid (experimental): CAD
Calcium levulinate (approved, experimental): CALB2, CALM1, CASQ1
Eptinezumab (approved): CALCB, CALCA
Fremanezumab (approved): CALCB, CALCA
Galcanezumab (approved): CALCB, CALCA
Salmon calcitonin (approved): CALCR
Atogepant (approved): CALCRL
Erenumab (approved): CALCRL
MK-3207 (status not stated): CALCRL
Olcegepant (status not stated): CALCRL, CALCA
Rimegepant (approved): CALCRL
Telcagepant (status not stated): CALCRL, CALCB, CALCA
Ubrogepant (approved): CALCRL
Zavegepant (approved): CALCRL
